microRNA set: Carcinoma bladder
Species: Homo sapiens
Database: miEAA, MNDR precursor

microRNAs (2):
hsa-let-7i, hsa-mir-101-1
